# spindle assembly checkpoint signaling (GO:0071173)

Organism: Mus musculus
Source: miEAA, GO Annotations indirect mature

microRNAs (3):
mmu-miR-5101, mmu-miR-669b-5p, mmu-miR-1936
